# MIR4228

Organism: Arabidopsis thaliana
Source: miEAA, miRBase Family precursor

microRNAs (1):
- ath-MIR4228
